Transcription factor: Prdm13 (PR domain containing 13)
Organism: Mus musculus
Source: TFLink, small- and large-scale evidence (part 3 of 4)

Targets, continued:
Morn2, Morn3, Morn4, Morn5, Mosmo, Mospd1, Mospd2, Mospd3, Mov10, Mpc1, Mpc2, Mpdu1, Mpdz, Mpg, Mphosph8, Mphosph9, Mpi, Mplkip, Mpnd, Mpp2, Mpp3, Mpp4, Mpp7, Mppe1, Mpped1,
Mpped2, Mprip, Mpst, Mpv17, Mpv17l, Mpv17l2, Mpz, Mpzl1, Mpzl3, Mr1, Mrap2, Mras, Mrc2, Mre11a, Mrfap1, Mrgpre, Mri1, Mrm1, Mrm2, Mrm3, Mrnip, Mro, Mroh1, Mroh7, Mroh8,
Mrpl1, Mrpl10, Mrpl11, Mrpl12, Mrpl13, Mrpl15, Mrpl16, Mrpl17, Mrpl18, Mrpl19, Mrpl2, Mrpl20, Mrpl21, Mrpl22, Mrpl23, Mrpl24, Mrpl27, Mrpl28, Mrpl3, Mrpl30, Mrpl32, Mrpl33, Mrpl34, Mrpl35, Mrpl36,
Mrpl37, Mrpl38, Mrpl39, Mrpl4, Mrpl40, Mrpl41, Mrpl42, Mrpl43, Mrpl44, Mrpl45, Mrpl46, Mrpl48, Mrpl49, Mrpl50, Mrpl51, Mrpl52, Mrpl53, Mrpl55, Mrpl57, Mrpl58, Mrpl9, Mrps10, Mrps11, Mrps12, Mrps14,
Mrps15, Mrps16, Mrps17, Mrps18a, Mrps18b, Mrps18c, Mrps2, Mrps21, Mrps22, Mrps23, Mrps24, Mrps25, Mrps26, Mrps27, Mrps28, Mrps30, Mrps31, Mrps33, Mrps34, Mrps35, Mrps5, Mrps6, Mrps7, Mrps9, Mrrf,
Mrs2, Mrtfa, Mrtfb, Mrto4, Msantd2, Msantd3, Msh2, Msh3, Msh5, Msh6, Msi1, Msi2, Msl1, Msl2, Msl3, Mslnl, Msmo1, Msrb1, Msrb2, Msrb3, Mst1r, Msto1, Mt1, Mt2, Mt3,
Mta1, Mta2, Mta3, Mtap, Mtarc2, Mtbp, Mtch1, Mtch2, Mtcl1, Mtcl2, Mtcl3, Mtco2, Mtcp1, Mtdh, Mterf1a, Mterf2, Mterf3, Mterf4, Mtf1, Mtf2, Mtfmt, Mtfr1, Mtfr1l, Mtfr2, Mtg1,
Mtg2, Mthfd1, Mthfd2, Mthfd2l, Mthfr, Mthfsd, Mtif2, Mtif3, Mtln, Mtm1, Mtmr10, Mtmr11, Mtmr12, Mtmr14, Mtmr2, Mtmr3, Mtmr4, Mtmr6, Mtmr9, Mtnap1, Mtnd1, Mtnd2, Mtnr1a, Mto1, Mtor,
Mtpap, Mtpn, Mtr, Mtres1, Mtrex, Mtrf1, Mtrf1l, Mtrr, Mtss2, Mttp, Mturn, Mtus1, Mtus2, Mtx1, Mtx2, Mtx3, Mul1, Mus81, Mutyh, Mvb12a, Mvb12b, Mvd, Mvk, Mx1, Mx2,
Mxd1, Mxd3, Mxd4, Mxi1, Mxra7, Mxra8, Myadm, Myadml2, Myb, Mybbp1a, Mybl2, Mybpc1, Mybphl, Myc, Mycbp, Mycbp2, Mycbpap, Mycl, Mycn, Myd88, Mydgf, Myef2, Myf5, Myg1, Myh10,
Myh13, Myh14, Myh3, Myh9, Myl12a, Myl12b, Myl4, Myl6, Myl6b, Myl9, Mylip, Mylk, Mymx, Mynn, Myo10, Myo15b, Myo18a, Myo19, Myo1b, Myo1c, Myo1d, Myo1h, Myo5a, Myo5b, Myo6,
Myo7a, Myo9a, Myo9b, Myocd, Myof, Myorg, Mypop, Myrf, Mysm1, Myt1, Myt1l, Myzap, Mzf1, Mzt1, Mzt2, N4bp1, N4bp2l1, N4bp2l2, Naa10, Naa12, Naa15, Naa16, Naa20, Naa25, Naa30,
Naa35, Naa38, Naa40, Naa50, Naa60, Nab2, Nabp1, Nabp2, Nacad, Nacc2, Nadk, Nadk2, Nadsyn1, Naf1, Naga, Nagk, Naglu, Nagpa, Nags, Nalcn, Nampt, Nanog, Nanos1, Nanp, Nans,
Nap1l1, Nap1l3, Nap1l4, Napa, Napb, Napepld, Napg, Naprt, Narf, Nars1, Nars2, Nasp, Nat10, Nat2, Nat8f1, Nat8l, Nat9, Natd1, Nav1, Nav2, Nav3, Naxd, Naxe, Nbas, Nbdy,
Nbea, Nbeal1, Nbeal2, Nbl1, Nbr1, Ncald, Ncam1, Ncam2, Ncan, Ncapd2, Ncapg, Ncapg2, Ncaph, Ncaph2, Ncbp1, Ncbp2, Ncbp2as2, Ncbp3, Nceh1, Ncf1, Nck1, Nck2, Nckap1, Nckap5, Nckap5l,
Ncln, Ncoa2, Ncoa4, Ncoa5, Ncor2, Ncs1, Ncstn, Ndc1, Ndc80, Nde1, Ndel1, Ndfip1, Ndfip2, Ndn, Ndnf, Ndor1, Ndrg1, Ndrg3, Ndrg4, Ndst3, Ndst4, Ndufa1, Ndufa10, Ndufa11, Ndufa12,
Ndufa13, Ndufa2, Ndufa3, Ndufa5, Ndufa6, Ndufa7, Ndufa8, Ndufa9, Ndufab1, Ndufaf1, Ndufaf2, Ndufaf3, Ndufaf4, Ndufaf5, Ndufaf6, Ndufaf7, Ndufaf8, Ndufb10, Ndufb11, Ndufb2, Ndufb3, Ndufb4, Ndufb5, Ndufb6, Ndufb7,
Ndufb8, Ndufb9, Ndufc1, Ndufs1, Ndufs2, Ndufs3, Ndufs5, Ndufs6, Ndufs7, Ndufs8, Ndufv1, Ndufv2, Ndufv3, Necab2, Necab3, Necap1, Necap2, Nectin1, Nectin2, Nectin3, Nedd1, Nedd4, Nedd4l, Nedd9, Nefl,
Nefm, Negr1, Neil1, Neil3, Nek1, Nek11, Nek2, Nek3, Nek4, Nek5, Nek7, Nek8, Nek9, Nelfa, Nelfb, Nelfcd, Nelfe, Nemf, Nemp1, Nenf, Nes, Net1, Neto1, Neu1, Neu3,
Neurl1a, Neurl2, Neurl4, Neurod1, Neurod2, Neurod4, Neurod6, Nexmif, Nexn, Nf1, Nf2, Nfam1, Nfat5, Nfatc2ip, Nfatc3, Nfatc4, Nfe2l1, Nfe2l2, Nfe2l3, Nfia, Nfib, Nfic, Nfil3, Nfkb1, Nfkb2,
Nfkbia, Nfkbib, Nfkbid, Nfkbie, Nfkbil1, Nfkbiz, Nfrkb, Nfs1, Nfu1, Nfx1, Nfxl1, Nfya, Nfyb, Nfyc, Ngly1, Ngrn, Nhej1, Nherf1, Nherf2, Nhlh1, Nhlh2, Nhlrc1, Nhlrc3, Nhs, Nhsl1,
Niban2, Nicn1, Nicol1, Nif3l1, Nifk, Ninl, Nip7, Nipa2, Nipal1, Nipal3, Nipbl, Nipsnap1, Nipsnap2, Nipsnap3b, Nisch, Nit1, Nit2, Nkain1, Nkain3, Nkain4, Nkapd1, Nkd1, Nkiras1, Nkiras2, Nkrf,
Nktr, Nkx1-2, Nkx3-2, Nkx6-1, Nkx6-2, Nle1, Nlgn2, Nlgn3, Nlk, Nln, Nlrp9b, Nmbr, Nmd3, Nme1, Nme2, Nme3, Nme5, Nme6, Nme7, Nmnat1, Nmnat3, Nmral1, Nmrk1, Nmt1, Nmt2,
Nnat, Nnt, Noa1, Noazfp, Nob1, Noc2l, Noc3l, Noc4l, Noct, Nod1, Nod2, Nol10, Nol11, Nol12, Nol4, Nol4l, Nol6, Nol7, Nol8, Nol9, Nolc1, Nom1, Nomo1, Nono, Nop10,
Nop14, Nop16, Nop2, Nop53, Nop56, Nop58, Nop9, Nopchap1, Nos1, Nosip, Notch1, Notch3, Notch4, Nova1, Nova2, Nox4, Noxo1, Npas2, Npat, Npc1, Npc2, Npcd, Npdc1, Npff, Nphp1,
Nphp3, Nphp4, Nphs1, Npl, Nploc4, Npm1, Npm3, Npnt, Npr1, Npr2, Npr3, Nprl2, Nprl3, Nptn, Nptx2, Npy, Nqo1, Nqo2, Nr1d1, Nr1d2, Nr1h2, Nr1h3, Nr2c1, Nr2c2, Nr2c2ap,
Nr2e1, Nr2f1, Nr2f2, Nr2f6, Nr3c2, Nr4a1, Nr4a3, Nr5a1, Nr6a1, Nradd, Nrarp, Nras, Nrbf2, Nrbp1, Nrde2, Nrep, Nrf1, Nrg1, Nrg2, Nrg4, Nrip1, Nrm, Nrn1l, Nrp1, Nrp2,
Nrtn, Nrxn1, Nrxn2, Nrxn3, Nsa2, Nsd2, Nsdhl, Nsf, Nsfl1c, Nsg1, Nsg2, Nsl1, Nsmaf, Nsmce1, Nsmce2, Nsmce3, Nsmce4a, Nsmf, Nsrp1, Nsun2, Nsun3, Nsun4, Nsun5, Nsun6, Nsun7,
Nt5c, Nt5c1a, Nt5c2, Nt5c3, Nt5c3b, Nt5dc1, Nt5e, Nt5m, Ntan1, Ntaq1, Ntf3, Nthl1, Ntm, Ntmt1, Ntn3, Ntn5, Ntng1, Ntpcr, Ntrk2, Ntrk3, Nuak2, Nub1, Nubp1, Nubp2, Nubpl,
Nucb1, Nucb2, Nucks1, Nucleolin, Nudc, Nudcd2, Nudcd3, Nudt1, Nudt12, Nudt13, Nudt14, Nudt16, Nudt16l1, Nudt18, Nudt19, Nudt2, Nudt21, Nudt22, Nudt3, Nudt4, Nudt5, Nudt6, Nudt7, Nudt8, Nudt9,
Nuf2, Nufip1, Nufip2, Numa1, Numb, Numbl, Nup107, Nup133, Nup153, Nup155, Nup188, Nup205, Nup210, Nup210l, Nup214, Nup35, Nup37, Nup42, Nup43, Nup50, Nup54, Nup58, Nup85, Nup93, Nupr2,
Nus1, Nusap1, Nutf2, Nvl, Nxf1, Nxf7, Nxn, Nxpe3, Nxph4, Nxt1, Nxt2, Nyap1, Oacyl, Oaf, Oard1, Oas1b, Oas1c, Oasl1, Oat, Oaz1, Oaz2, Obi1, Obsl1, Ocel1, Ociad1,
Ociad2, Ocln, Ocstamp, Odad1, Odad3, Odad4, Odc1, Odf2, Odf2l, Odr4, Ofd1, Oga, Ogdh, Ogfod1, Ogfod2, Ogfod3, Ogfr, Ogfrl1, Ogg1, Ogt, Oip5, Ola1, Olfml1, Olfml2a, Olfml3,
Olig1, Oma1, Onecut2, Onecut3, Opa1, Opa3, Opalin, Ophn1, Opn3, Optc, Optn, Or10s1, Or13ae2, Or13e8, Or13l2, Or1e25, Or2l13b, Or4c124, Or4c125, Or52n4, Or5k16, Or5w10, Or6d12, Or7a41, Or8g36,
Orai1, Orai2, Orai3, Orc1, Orc3, Orc4, Orc5, Orc6, Ormdl1, Ormdl2, Ormdl3, Os9, Osbpl10, Osbpl11, Osbpl1a, Osbpl2, Osbpl3, Osbpl5, Osbpl7, Osbpl8, Osbpl9, Oscp1, Oser1, Osgep, Osgepl1,
Osgin2, Osmr, Ost4, Ostc, Ostm1, Otop3, Otos, Otub1, Otub2, Otud1, Otud3, Otud4, Otud5, Otud6b, Otud7b, Otulin, Otulinl, Otx1, Ovca2, Ovol2, Oxa1l, Oxct1, Oxct2b, Oxld1, Oxnad1,
Oxr1, Oxsm, Oxsr1, P2rx6, P2ry14, P2ry2, P3h1, P3h4, P4ha1, P4ha2, P4hb, P4htm, Pa2g4, Pabir1, Pabir2, Pabpc1, Pabpc4, Pabpc4l, Pabpn1, Pacc1, Pacrg, Pacrgl, Pacs1, Pacs2, Pacsin1,
Pacsin2, Pacsin3, Pafah1b1, Pafah1b2, Pafah1b3, Pafah2, Pag1, Pagr1a, Pagr1b, Paics, Paip2, Paip2b, Pak1, Pak1ip1, Pak2, Pak3, Pak4, Pak5, Pakap, Palb2, Pald1, Palld, Palmd, Pals1, Pals2,
Pam16, Pamr1, Pan2, Pan3, Pank1, Pank2, Pank3, Pank4, Panx1, Panx2, Paox, Papola, Pappa2, Papss1, Paqr3, Paqr4, Paqr6, Paqr7, Paqr8, Pard3, Pard6a, Pard6b, Pard6g, Parg, Park7,
Parl, Parm1, Parn, Parp11, Parp2, Parp3, Parp6, Parp8, Parp9, Parpbp, Pars2, Parva, Parvb, Pask, Pate2, Patj, Patl1, Patz1, Pawr, Pax2, Pax3, Pax5, Pax6, Pax7, Paxbp1,
Paxip1, Paxx, Pbdc1, Pbk, Pbld1, Pbld2, Pbrm1, Pbx1, Pbx2, Pbx3, Pbx4, Pcbd1, Pcbp1, Pcbp2, Pcbp3, Pcbp4, Pcca, Pccb, Pcdh1, Pcdh10, Pcdh11x, Pcdh15, Pcdh17, Pcdh18, Pcdh19,
Pcdh7, Pcdh8, Pcdh9, Pcdhga10, Pcdhgc4, Pced1a, Pced1b, Pcf11, Pcgf1, Pcgf2, Pcgf3, Pcgf5, Pcgf6, Pcid2, Pcif1, Pck2, Pclaf, Pclo, Pcm1, Pcmt1, Pcmtd1, Pcmtd2, Pcna, Pcnp, Pcnx1,
Pcnx3, Pcnx4, Pcolce, Pcsk1n, Pcsk2, Pcsk4, Pcsk5, Pcsk7, Pctp, Pcx, Pcyox1, Pcyox1l, Pcyt1a, Pcyt1b, Pcyt2, Pdap1, Pdcd10, Pdcd11, Pdcd2, Pdcd2l, Pdcd4, Pdcd5, Pdcd6, Pdcd7, Pdcl,
Pdcl3, Pde10a, Pde11a, Pde12, Pde1a, Pde3b, Pde4b, Pde4d, Pde4dip, Pde5a, Pde6b, Pde7a, Pde7b, Pde9a, Pdf, Pdgfa, Pdgfd, Pdgfra, Pdgfrb, Pdha1, Pdhx, Pdia3, Pdia4, Pdia5, Pdia6,
Pdik1l, Pdk1, Pdk2, Pdk3, Pdlim1, Pdlim2, Pdlim4, Pdlim5, Pdlim7, Pdp1, Pdp2, Pdpk1, Pdpn, Pdrg1, Pds5a, Pds5b, Pdss1, Pdss2, Pdx1, Pdxdc1, Pdxk, Pdxp, Pdyn, Pdzd11, Pdzd2,
Pdzd7, Pdzrn3, Pdzrn4, Pea15a, Pebp1, Pecr, Peds1, Peg12, Peg3, Peli1, Peli2, Peli3, Pelo, Pelp1, Pemt, Pepd, Per1, Per2, Per3, Pes1, Pet100, Pex1, Pex10, Pex11a, Pex11b,
Pex11g, Pex12, Pex13, Pex14, Pex16, Pex19, Pex26, Pex3, Pex5, Pex5l, Pex6, Pex7, Pfas, Pfdn1, Pfdn2, Pfdn4, Pfdn5, Pfdn6, Pfkfb1, Pfkfb2, Pfkfb3, Pfkfb4, Pfkl, Pfkp, Pfn1,
Pfn2, Pfn4, Pgam1, Pgam2, Pgam5, Pgap1, Pgap2, Pgap3, Pgap4, Pgap6, Pgbd1, Pgbd5, Pgd, Pgf, Pgghg, Pggt1b, Pgk1, Pgls, Pgm2, Pgm2l1, Pgm3, Pgp, Pgpep1, Pgpep1l, Pgrmc1,
Pgrmc2, Pgs1, Phactr1, Phactr2, Phactr3, Phactr4, Phax, Phb1, Phb2, Phc2, Phc3, Pheta1, Pheta2, Phf1, Phf10, Phf12, Phf13, Phf14, Phf19, Phf20, Phf20l1, Phf21a, Phf21b, Phf23, Phf3,
Phf5a, Phf6, Phf7, Phf8, Phgdh, Phip, Phka1, Phka2, Phkb, Phkg1, Phkg2, Phlda1, Phlda3, Phldb1, Phldb2, Phldb3, Phlpp1, Phlpp2, Phospho1, Phospho2, Phox2a, Phpt1, Phrf1, Phtf1, Phtf2,
Phyh, Phyhip, Phyhipl, Phykpl, Pi4k2a, Pi4k2b, Pi4ka, Pi4kb, Pianp, Pias1, Pias2, Pias3, Pias4, Picalm, Pick1, Pidd1, Pierce2, Piezo1, Pif1, Piga, Pigb, Pigc, Pigf, Pigg, Pigk,
Pigl, Pigm, Pign, Pigo, Pigp, Pigq, Pigs, Pigt, Pigu, Pigw, Pigx, Pigyl, Pigz, Pih1d1, Pih1d2, Pik3c2a, Pik3c2b, Pik3c3, Pik3ca, Pik3cb, Pik3cd, Pik3ip1, Pik3r1, Pik3r2, Pik3r4,
Pikfyve, Pim2, Pim3, Pimreg, Pin1, Pin4, Pink1, Pinlyp, Pinx1, Pip4k2a, Pip4k2b, Pip4k2c, Pip4p1, Pip4p2, Pip5k1a, Pip5k1b, Pip5k1c, Pip5kl1, Pipox, Pisd, Pithd1, Pitpna, Pitpnb, Pitpnm1, Pitpnm2,
Pitrm1, Pitx2, Pitx3, Pja1, Pja2, Pjvk, Pkd1, Pkd2l1, Pkd2l2, Pkdcc, Pkia, Pkig, Pklr, Pkm, Pkmyt1, Pkn1, Pkn2, Pkn3, Pknox1, Pknox2, Pkp4, Pla2g12a, Pla2g15, Pla2g1b, Pla2g2c,
Pla2g6, Pla2g7, Pla2r1, Plaa, Plaat3, Plag1, Plagl1, Plagl2, Plat, Plbd2, Plcb2, Plcb3, Plcb4, Plcd1, Plch1, Plch2, Plcl1, Plcxd2, Pld1, Pld2, Pld3, Plec, Plekha1, Plekha3, Plekha4,
Plekha6, Plekha7, Plekha8, Plekhb1, Plekhd1, Plekhf1, Plekhf2, Plekhg2, Plekhg4, Plekhg5, Plekhh3, Plekhj1, Plekhm1, Plekhm3, Plekho1, Plekho2, Plgrkt, Plin2, Plin3, Plk1, Plk2, Plk3, Plk4, Plk5, Plod1,
Plod2, Plod3, Plp2, Plpbp, Plpp3, Plpp5, Plpp6, Plpp7, Plppr3, Plppr4, Plrg1, Pls1, Pls3, Plscr1, Plscr3, Pltp, Plxna1, Plxna2, Plxna3, Plxnb1, Plxnb2, Plxnc1, Plxnd1, Pmaip1, Pmepa1,
Pmf1, Pml, Pmm2, Pmpcb, Pms1, Pms2, Pmvk, Pnkd, Pnkp, Pnma1, Pnma8a, Pnma8b, Pnmt, Pnn, Pno1, Pnp, Pnpla2, Pnpla3, Pnpla6, Pnpla7, Pnpla8, Pnpo, Pnpt1, Pnrc1, Pnrc2,
Poc1a, Poc1b, Poc5, Podn, Podxl, Podxl2, Pofut2, Pofut4, Pogk, Poglut1, Poglut2, Pogz, Pola1, Pola2, Polb, Pold1, Pold2, Pold3, Pold4, Poldip2, Pole, Pole2, Pole3, Pole4, Polg,
Polg2, Polh, Poli, Polk, Poll, Poln, Polq, Polr1a, Polr1b, Polr1c, Polr1d, Polr1e, Polr1f, Polr1g, Polr1h, Polr1has, Polr2a, Polr2b, Polr2c, Polr2d, Polr2e, Polr2f, Polr2g, Polr2h, Polr2i,
Polr2j, Polr2k, Polr2l, Polr2m, Polr3a, Polr3b, Polr3c, Polr3d, Polr3e, Polr3f, Polr3g, Polr3gl, Polr3h, Polr3k, Polrmt, Pom121, Pomgnt1, Pomgnt2, Pomp, Pomt1, Pomt2, Pon1, Pon2, Pop1, Pop4,
Pop5, Pop7, Popdc2, Por, Postn, Pot1a, Pot1b, Pou2af1, Pou2af3, Pou2f1, Pou2f2, Pou3f1, Pou3f2, Pou3f3, Pou3f4, Pou4f1, Pou6f1, Ppa1, Ppan, Ppara, Ppard, Ppat, Ppcdc, Ppcs, Ppdpf,
Ppef2, Ppfia1, Ppfia2, Ppfia3, Ppfibp1, Ppia, Ppib, Ppic, Ppid, Ppie, Ppig, Ppih, Ppil1, Ppil2, Ppil3, Ppil4, Ppil6, Ppip5k1, Ppip5k2, Ppm1a, Ppm1b, Ppm1d, Ppm1e, Ppm1f, Ppm1g,
Ppm1h, Ppm1k, Ppm1l, Ppm1m, Ppme1, Ppox, Ppp1ca, Ppp1cb, Ppp1cc, Ppp1r10, Ppp1r11, Ppp1r12a, Ppp1r12c, Ppp1r13b, Ppp1r13l, Ppp1r14a, Ppp1r14b, Ppp1r15a, Ppp1r15b, Ppp1r16a, Ppp1r17, Ppp1r18, Ppp1r1a, Ppp1r2, Ppp1r21,
Ppp1r26, Ppp1r35, Ppp1r37, Ppp1r3b, Ppp1r3c, Ppp1r3e, Ppp1r3f, Ppp1r42, Ppp1r7, Ppp1r8, Ppp1r9a, Ppp1r9b, Ppp2ca, Ppp2cb, Ppp2r1a, Ppp2r1b, Ppp2r2a, Ppp2r2b, Ppp2r2d, Ppp2r3a, Ppp2r3d, Ppp2r5a, Ppp2r5b, Ppp2r5c, Ppp2r5d,
Ppp2r5e, Ppp3ca, Ppp3cb, Ppp3r1, Ppp4c, Ppp4r1, Ppp4r2, Ppp4r3a, Ppp4r3b, Ppp4r4, Ppp5c, Ppp6c, Ppp6r1, Ppp6r3, Pprc1, Ppt1, Ppt2, Pptc7, Ppwd1, Pradc1, Praf2, Pramel12, Prc1, Prcc, Prcd,
Prcp, Prdm1, Prdm10, Prdm11, Prdm13, Prdm15, Prdm16, Prdm2, Prdm4, Prdm5, Prdm6, Prdm8, Prdm9, Prdx1, Prdx2, Prdx3, Prdx4, Prdx5, Prdx6, Preb, Prelid1, Prelid2, Prelid3a, Prelid3b, Prep,
Prepl, Prex1, Prex2, Prg2, Prickle3, Prim2, Primpol, Prkaa1, Prkaa2, Prkab1, Prkab2, Prkaca, Prkacb, Prkag1, Prkag2, Prkar1b, Prkar2a, Prkar2b, Prkca, Prkce, Prkci, Prkcsh, Prkcz, Prkd2, Prkd3,
Prkdc, Prkg2, Prkn, Prkra, Prkrip1, Prkx, Prmt3, Prmt5, Prmt6, Prmt7, Prmt8, Prmt9, Prn, Prnd, Prnp, Prob1, Proca1, Prodh, Prodh2, Prokr1, Prom1, Prorp, Prorsd1, Pros1, Proser1,
Proser3, Prox1, Prox2, Prpf18, Prpf19, Prpf3, Prpf31, Prpf38a, Prpf38b, Prpf39, Prpf4, Prpf40a, Prpf40b, Prpf4b, Prpf6, Prpf8, Prps1, Prps1l3, Prpsap1, Prpsap2, Prr11, Prr12, Prr13, Prr14, Prr14l,
Prr18, Prr3, Prr36, Prr5l, Prrc1, Prrc2a, Prrc2b, Prrc2c, Prrg1, Prrg2, Prrg4, Prrt1, Prrx2, Prss23, Prss32, Prss36, Prss52, Prtg, Prtn3, Prune1, Prxl2a, Prxl2b, Prxl2c, Psap, Psat1,
Psd, Psd3, Psd4, Psen1, Psen2, Psenen, Psg22, Psip1, Pskh1, Psma1, Psma2, Psma3, Psma4, Psma5, Psma6, Psmb1, Psmb2, Psmb3, Psmb4, Psmb5, Psmb6, Psmb7, Psmb8, Psmc1, Psmc2,
Psmc3, Psmc3ip, Psmc4, Psmc5, Psmc6, Psmd1, Psmd10, Psmd11, Psmd12, Psmd13, Psmd14, Psmd2, Psmd3, Psmd4, Psmd5, Psmd6, Psmd7, Psmd8, Psmd9, Psme1, Psme2, Psme3, Psme4, Psmf1, Psmg1,
Psmg2, Psmg3, Pspc1, Psph, Psrc1, Pstk, Pstpip1, Ptbp1, Ptbp3, Ptcd1, Ptcd2, Ptcd3, Ptch1, Ptch2, Ptchd4, Ptdss1, Ptdss2, Pten, Pter, Ptger4, Ptges2, Ptges3, Ptges3l, Ptgfr, Ptgfrn,
Ptgir, Ptgis, Ptgr2, Ptgr3, Pth1r, Ptk2, Ptk7, Ptma, Ptms, Ptov1, Ptp4a1, Ptp4a2, Ptp4a3, Ptpa, Ptpn1, Ptpn11, Ptpn12, Ptpn13, Ptpn14, Ptpn18, Ptpn2, Ptpn21, Ptpn23, Ptpn3, Ptpn4,
Ptpn6, Ptpn9, Ptpra, Ptprb, Ptprcap, Ptprd, Ptprg, Ptprj, Ptprk, Ptprn, Ptprn2, Ptprr, Ptprs, Ptpru, Ptrh1, Ptrh2, Ptrhd1, Pts, Pttg1, Pttg1ip, Puf60, Pum1, Pum2, Pum3, Pura,
Purb, Purg, Pus1, Pus10, Pus3, Pus7, Pus7l, Pusl1, Pvr, Pwp1, Pwp2, Pwwp2a, Pwwp3a, Pwwp3b, Pxdn, Pxmp2, Pxmp4, Pxn, Pxylp1, Pycr1, Pycr2, Pycr3, Pygb, Pygl, Pygm,
Pygo2, Pym1, Pyroxd1, Pyroxd2, Qars1, Qdpr, Qng1, Qpctl, Qrfprl, Qrich1, Qrsl1, Qser1, Qsox1, Qsox2, Qtgal, Qtman, Qtrt1, Qtrt2, R3hcc1, R3hcc1l, R3hdm1, R3hdm2, R3hdm4, Rab10, Rab11a,
Rab11b, Rab11fip1, Rab11fip2, Rab11fip3, Rab11fip4, Rab11fip5, Rab12, Rab13, Rab14, Rab18, Rab1a, Rab1b, Rab21, Rab22a, Rab23, Rab24, Rab25, Rab27b, Rab28, Rab29, Rab2a, Rab2b, Rab30, Rab33a, Rab33b,
Rab34, Rab35, Rab36, Rab37, Rab38, Rab39a, Rab39b, Rab3a, Rab3b, Rab3c, Rab3gap1, Rab3gap2, Rab3il1, Rab3ip, Rab40b, Rab40c, Rab42, Rab43, Rab4a, Rab4b, Rab5a, Rab5b, Rab5c, Rab5if, Rab6a,
Rab7, Rab8a, Rab8b, Rab9, Rabac1, Rabep1, Rabep2, Rabepk, Rabgap1, Rabgap1l, Rabgef1, Rabggta, Rabggtb, Rabl2, Rabl3, Rabl6, Rac3, Racgap1, Rack1, Rad1, Rad17, Rad18, Rad21, Rad23a, Rad23b,
Rad50, Rad51, Rad51ap1, Rad51ap2, Rad51b, Rad51c, Rad51d, Rad52, Rad54b, Rad54l, Rad9a, Rad9b, Radil, Rae1, Raf1, Rai1, Rai14, Rai2, Ralb, Ralbp1, Ralgapa1, Ralgapa2, Ralgapb, Ralgds, Ralgps1,
Ralgps2, Raly, Ramac, Ramacl, Ramp3, Ran, Ranbp1, Ranbp10, Ranbp17, Ranbp2, Ranbp3, Ranbp6, Ranbp9, Rangap1, Rangrf, Rap1a, Rap1b, Rap1gap, Rap2a, Rap2c, Rapgef1, Rapgef2, Rapgef3, Rapgef6, Rapgefl1,
Rara, Rarb, Rarg, Rarres1, Rars1, Rars2, Rasa1, Rasa2, Rasa3, Rasa4, Rasal2, Rasd1, Rasd2, Rasgef1b, Rasgrf1, Rasgrp2, Rasgrp4, Rasl10b, Rasl11b, Rasl12, Rassf1, Rassf2, Rassf3, Rassf4, Rassf6,
Rassf8, Raver1, Rb1, Rb1cc1, Rbak, Rbbp4, Rbbp5, Rbbp6, Rbbp7, Rbbp9, Rbck1, Rbfa, Rbfox2, Rbfox3, Rbis, Rbks, Rbl1, Rbl2, Rbm10, Rbm12, Rbm12b1, Rbm12b2, Rbm14, Rbm15, Rbm15b,
Rbm17, Rbm18, Rbm19, Rbm20, Rbm22, Rbm25, Rbm26, Rbm27, Rbm3, Rbm33, Rbm34, Rbm38, Rbm39, Rbm4, Rbm41, Rbm42, Rbm45, Rbm48, Rbm4b, Rbm5, Rbm6, Rbm7, Rbm8a, Rbms1, Rbms2,
Rbmx, Rbmx2, Rbmxl1, Rbp4, Rbpj, Rbpms, Rbpms2, Rbsn, Rbx1, Rc3h1, Rc3h2, Rcan1, Rcan2, Rcan3, Rcbtb1, Rcbtb2, Rcc1, Rcc1l, Rcc2, Rccd1, Rce1, Rchy1, Rcl1, Rcn1, Rcn2,
Rcn3, Rcor1, Rcor2, Rcor3, Rdh10, Rdh11, Rdh13, Rdh14, Rdh5, Rdm1, Rdx, Rec8, Reck, Recql, Recql4, Recql5, Reep4, Reep6, Relb, Relch, Rell1, Rell2, Relt, Rem2, Renbp,
Repin1, Rer1, Rere, Rerg, Resf1, Rest, Retreg1, Retreg2, Retreg3, Retsat, Rev1, Rev3l, Rex1bd, Rexo1, Rexo2, Rexo4, Rexo5, Rfc1, Rfc2, Rfc3, Rfc4, Rfc5, Rfesd, Rffl, Rfk,
Rflna, Rflnb, Rft1, Rftn2, Rfwd3, Rfx1, Rfx2, Rfx3, Rfx4, Rfx7, Rfx8, Rfxank, Rfxap, Rgcc, Rgl1, Rgl2, Rgl3, Rgma, Rgmb, Rgp1, Rgs12, Rgs13, Rgs16, Rgs19, Rgs2,
Rgs20, Rgs3, Rgs4, Rgs6, Rgs8, Rgs9bp, Rhbdd1, Rhbdd2, Rhbdd3, Rhbdf2, Rhbdl1, Rhbdl2, Rhcg, Rhd, Rheb, Rhebl1, Rho, Rhoa, Rhob, Rhobtb1, Rhobtb2, Rhobtb3, Rhoc, Rhod, Rhof,
Rhog, Rhoj, Rhoq, Rhot2, Rhpn1, Rhpn2, Ribc1, Ribc2, Ric1, Ric8a, Ric8b, Rictor, Rida, Rif1, Rigi, Riiad1, Rilp, Rilpl2, Rimbp2, Rimkla, Rims2, Rims3, Rin2, Ring1, Rint1,
Riok2, Riok3, Riox1, Riox2, Ripk1, Ripk2, Ripk4, Ripor1, Ripor2, Ripply2, Rit1, Rita1, Rlf, Rlim, Rmc1, Rmdn1, Rmdn2, Rmdn3, Rmi1, Rmi2, Rmnd1, Rmnd5a, Rmnd5b, Rmp64, Rnase11,
Rnase4, Rnaseh2a, Rnaseh2b, Rnaseh2c, Rnasek, Rnasel, Rnd1, Rnd2, Rnd3, Rnf10, Rnf103, Rnf11, Rnf111, Rnf112, Rnf113a1, Rnf113a2, Rnf114, Rnf115, Rnf121, Rnf122, Rnf123, Rnf126, Rnf13, Rnf130, Rnf135,
Rnf139, Rnf141, Rnf144a, Rnf144b, Rnf145, Rnf146, Rnf149, Rnf150, Rnf152, Rnf157, Rnf166, Rnf167, Rnf168, Rnf169, Rnf170, Rnf181, Rnf182, Rnf185, Rnf187, Rnf19a, Rnf19b, Rnf2, Rnf20, Rnf207, Rnf213,
Rnf214, Rnf215, Rnf216, Rnf217, Rnf220, Rnf24, Rnf25, Rnf26, Rnf31, Rnf32, Rnf34, Rnf38, Rnf4, Rnf40, Rnf41, Rnf43, Rnf44, Rnf5, Rnf6, Rnf7, Rnf8, Rnft1, Rnft2, Rngtt, Rnmt,
Rnpc3, Rnpep, Rnps1, Ro60, Robo1, Robo2, Robo3, Rock1, Rock2, Rogdi, Rom1, Romo1, Ropn1l, Ror1, Rora, Rorb, Rp2, Rpa1, Rpa3, Rpap1, Rpap2, Rpe, Rpf1, Rpf2, Rpgr,
Rpgrip1, Rpgrip1l, Rph3al, Rpia, Rpl10, Rpl10a, Rpl11, Rpl12, Rpl13, Rpl13a, Rpl14, Rpl15, Rpl17, Rpl18, Rpl18a, Rpl19, Rpl21, Rpl22, Rpl22l1, Rpl23, Rpl23a, Rpl24, Rpl26, Rpl27, Rpl27a,
Rpl28, Rpl3, Rpl30, Rpl31, Rpl32, Rpl34, Rpl35, Rpl35a, Rpl36, Rpl36a, Rpl37, Rpl37a, Rpl38, Rpl4, Rpl41, Rpl5, Rpl6, Rpl7, Rpl7a, Rpl7l1, Rpl9, Rplp0, Rplp2, Rpn1, Rpn2,
Rpp14, Rpp21, Rpp30, Rpp38, Rpp40, Rprd1a, Rprd1b, Rprd2, Rprm, Rprml, Rps10, Rps11, Rps12, Rps14, Rps15, Rps15a, Rps16, Rps17, Rps19, Rps19bp1, Rps2, Rps20, Rps21, Rps23, Rps24,
Rps25, Rps26, Rps27, Rps28, Rps29, Rps3, Rps3a1, Rps4x, Rps5, Rps6, Rps6ka1, Rps6ka2, Rps6ka3, Rps6ka5, Rps6ka6, Rps6kb1, Rps6kb2, Rps6kc1, Rps6kl1, Rps7, Rps8, Rps9, Rpsa, Rptor, Rpusd1,
Rpusd2, Rpusd3, Rpusd4, Rraga, Rragb, Rragc, Rragd, Rras, Rras2, Rrbp1, Rreb1, Rrm1, Rrm2, Rrn3, Rrp1, Rrp12, Rrp15, Rrp1b, Rrp36, Rrp8, Rrp9, Rrs1, Rsad1, Rsbn1, Rsbn1l,
Rsf1, Rsl1d1, Rsl24d1, Rsph1, Rsph10b, Rsph14, Rsph3b, Rsph6a, Rsph9, Rspo1, Rspo2, Rsrc1, Rsrc2, Rsrp1, Rsu1, Rtca, Rtcb, Rtel1, Rtf1, Rtf2, Rtkn, Rtkn2, Rtl5, Rtl6, Rtl8c,
Rtl9, Rtn1, Rtn2, Rtn3, Rtn4, Rtn4ip1, Rtraf, Rttn, Rubcn, Rubcnl, Rufy1, Rufy2, Rufy3, Rufy4, Rundc1, Rundc3a, Rundc3b, Runx1t1, Runx2, Rusc1, Rusc2, Rusf1, Ruvbl1, Ruvbl2, Rwdd1,
Rwdd2a, Rwdd2b, Rwdd3, Rwdd4a, Rxfp2, Rxfp3, Rxrb, Rxrg, Rxylt1, Ryk, S100a6, S100pbp, S1pr1, S1pr2, S1pr3, Saal1, Sac3d1, Sack1d, Sacm1l, Sacs, Sae1, Safb, Safb2, Sall4, Samd10,
Samd12, Samd14, Samd15, Samd4, Samd8, Samhd1, Samm50, Samtor, Sanbr, Sap30, Sap30bp, Sap30l, Sapcd2, Sar1a, Sar1b, Saraf, Sardh, Sarm1, Sarnp, Sars2, Sart1, Sart3, Sash1, Sass6, Sat1,
Sat2, Satb1, Satb2, Sav1, Saxo2, Saxo4, Saxo6, Saysd1, Sbds, Sbf1, Sbf2, Sbk1, Sbno1, Sbno2, Sc5d, Scaf1, Scaf11, Scaf4, Scaf8, Scai, Scamp2, Scamp3, Scamp4, Scamp5, Scand1,
Scap, Scara5, Scarb1, Sccpdh, Scd1, Scfd1, Scfd2, Scg2, Scg3, Scg5, Schip1, Scimp, Sclt1, Scly, Scmh1, Scml4, Scn1b, Scn2a, Scn3a, Scn3b, Scn8a, Scnm1, Scnn1g, Sco2, Scoc,
Scp2, Scpep1, Scrib, Scrn1, Scrn2, Scrn3, Scrt1, Scrt2, Scube1, Scyl1, Scyl2, Scyl3, Sdad1, Sdc1, Sdc2, Sdc3, Sdc4, Sdcbp, Sdccag8, Sde2, Sdf2l1, Sdf4, Sdha, Sdhaf2, Sdhaf3,
Sdhaf4, Sdhb, Sdhc, Sdhd, Sdk2, Sdr39u1, Sdr42e1, Sdr9c7, Sds, Sec11a, Sec11c, Sec13, Sec14l1, Sec14l5, Sec16b, Sec22a, Sec22b, Sec22c, Sec23a, Sec23b, Sec23ip, Sec24a, Sec24c, Sec24d, Sec31a,
Sec31b, Sec61a1, Sec61a2, Sec61b, Sec61bl, Sec61g, Sec62, Sec63, Secisbp2, Secisbp2l, Sectm1a, Seh1l, Sel1l, Sel1l2, Sel1l3, Selenbp1, Selenof, Selenoh, Selenoi, Selenok, Selenom, Selenoo, Selenop, Selenos, Selenot,
Selenow, Sem1, Sema3a, Sema3b, Sema3c, Sema3e, Sema3f, Sema3g, Sema4a, Sema4b, Sema4c, Sema4d, Sema4g, Sema5a, Sema5b, Sema6a, Sema6b, Sema6c, Sema6d, Sema7a, Senp1, Senp2, Senp3, Senp5, Senp6,
Senp7, Senp8, Sephs1, Sephs2, Sepsecs, Septin1, Septin10, Septin11, Septin2, Septin6, Septin7, Septin9, Serac1, Serbp1, Serf2, Sergef, Serhl, Serinc1, Serinc3, Serinc4, Serinc5, Serp1, Serpinb10, Serpinb6a, Serpine1,
Serpinh1, Serpini1, Sertad1, Sertad2, Sertad3, Sertad4, Sesn1, Sesn2, Sesn3, Sestd1, Set, Setbp1, Setd1a, Setd1b, Setd2, Setd3, Setd5, Setd6, Setdb2, Setmar, Setx, Sez6l, Sez6l2, Sf1, Sf3a1,
Sf3a2, Sf3a3, Sf3b1, Sf3b2, Sf3b3, Sf3b4, Sf3b6, Sfmbt1, Sfmbt2, Sfpq, Sfr1, Sfrp1, Sfrp2, Sfswap, Sft2d1, Sft2d2, Sfxn1, Sfxn2, Sfxn3, Sfxn4, Sfxn5, Sgca, Sgcb, Sgcd, Sgcz,
Sgf29, Sgip1, Sgk1, Sgms1, Sgo1, Sgo2, Sgo2b, Sgpl1, Sgpp1, Sgpp2, Sgsm1, Sgsm2, Sgta, Sgtb, Sh2b1, Sh2b2, Sh2b3, Sh2d3c, Sh2d5, Sh2d6, Sh3bgr, Sh3bgrl, Sh3bgrl3, Sh3bp1, Sh3bp2,
Sh3bp4, Sh3bp5, Sh3bp5l, Sh3d19, Sh3gl1, Sh3gl2, Sh3gl3, Sh3glb1, Sh3glb2, Sh3kbp1, Sh3rf3, Sh3tc2, Sh3yl1, Shank1, Shank2, Shank3, Sharpin, Shb, Shbg, Shc1, Shc4, Shcbp1, Shd, Shf, Shisa3
